Monocyte:Peripheral Blood
Homo sapiens, Enrichr library CellMarker Augmented 2021

Set type: marker genes of a cell type
Resource: http://biocc.hrbmu.edu.cn/CellMarker/

Genes (48):
B3GAT1, CCR7, CD14, CD19, CD2, CD22, CD27, CD274, CD38, CD3D, CD3E, CD3G, CD4, CD40, CD79A, CD80, CD86, CD8A, CXCR6, ENPP3, F3, FCGR1A, FCGR2A, FCGR2B, FCGR2C,
FCGR3A, FCGR3B, IL6R, ITGA1, ITGA2, ITGAM, KIR2DL1, KIR2DL3, KIT, KLRB1, KLRC1, KLRC2, KLRD1, MS4A1, NCAM1, NCR1, PDCD1, PTPRC, SDC1, SELL, TNFRSF1B, TRA, TRB
